# Papillon-Lefevre Disease

Organism: Homo sapiens
Source: Enrichr library DisGeNET
Set type: genes associated with a disease
Resource: https://www.disgenet.org

Genes (20):
IGFALS CAMP ITGB2 PLS1 ITGAL CCL3L3 DPYS CTSC IL2 FIG4 CCL3 ERLIN2 GZMB TP53 SPAST SOD1 HCCS SPG7 C9orf72 CCL3L1
